GO term: carboxyl- or carbamoyltransferase activity
Species: Escherichia coli K-12
Database: Gene Ontology annotations
Description: Catalysis of the transfer of a carboxyl- or carbamoyl group from one compound (donor) to another (acceptor).
Identifier: GO:0016743
Synonyms: carboxyl- and carbamoyltransferase activity
Parent terms: is a transferase activity, transferring one-carbon groups
Child terms with annotated genes: aspartate carbamoyltransferase activity (1); ornithine carbamoyltransferase activity (3); oxamate carbamoyltransferase activity (3)
Aspect: molecular function
Evidence codes: IBA biological aspect of ancestor; IDA direct assay; IEA electronic annotation

Genes annotated directly (1):
- hypF (carbamoyl--): enables, IDA PMID:12586941; IEA; IBA

Genes annotated directly: enables, IEA (7):
- accA (acetyl-CoA carboxyltransferase subunit alpha)
- accD (acetyl-CoA carboxyltransferase subunit beta)
- argF (ornithine carbamoyltransferase ArgF)
- argI (ornithine carbamoyltransferase ArgI)
- cmoA (carboxy-S-adenosyl-L-methionine synthase)
- pyrB (aspartate carbamoyltransferase catalytic subunit)
- ygeW (putative carbamoyltransferase YgeW)

Further genes annotated to more specific terms (3):
AllF AllG AllH
